Organism: Xenopus laevis
Source: Alliance of Genome Resources disease annotations
Evidence codes: IEA electronic annotation

Associated genes (2):
- speg.L (striated muscle enriched protein kinase L homeolog): implicated via orthology, IEA based on SPEG (Hsa)
- speg.S (striated muscle enriched protein kinase S homeolog): implicated via orthology, IEA based on SPEG (Hsa)

Disease: centronuclear myopathy 5
An autosomal recessive centronuclear myopathy characterized by severe neonatal hypotonia, respiratory insufficiency, and difficulty feeding that has material basis in homozygous or compound heterozygous mutation in SPEG on 2q35.
Identifier: DOID:0111222
Synonyms: CNM5; SPEG-RELATED CONDITION; SPEG-RELATED CONGENITAL MYOPATHY; SPEG-RELATED DISORDERS
Parent terms: is a autosomal recessive centronuclear myopathy
